Organism: Homo sapiens
Source: GenCC gene-disease validity submissions

Genes (1):
- ANO5 (anoctamin 5): supportive (autosomal recessive, Orphanet) PMID:28187523

Disease: asymptomatic hyperckemia-myalgia-rhabdomyolysis syndrome
Identifier: MONDO:0975918
